Organism: Gallus gallus
Source: Gene Ontology annotations
Aspect: cellular component
Evidence codes: IBA biological aspect of ancestor; IEA electronic annotation

Genes annotated directly (4):
- BDP1: part of, IBA
- BRF1: part of, IBA
- BRF2: part of, IEA
- TBP (TATA-box binding protein): part of, IEA

GO term: transcription factor TFIIIB complex
A transcription factor complex that is involved in regulating transcription from RNA polymerase III (Pol III) promoters. TFIIIB contains the TATA-binding protein (TBP) and two Pol III-specific proteins, B'' and BRF.
Identifier: GO:0000126
Parent terms: is a RNA polymerase III transcription regulator complex
